Pathway: tRNA-uridine 2-thiolation (yeast mitochondria)
Species: Saccharomyces cerevisiae
Database: YeastCyc, ConsensusPathDB

Genes (5):
- MSS1 (Mss1p)
- MTO1 (tRNA modification protein MTO1)
- NFS1 (cysteine desulfurase)
- SLM3 (tRNA-5-taurinomethyluridine 2-sulfurtransferase)
- TUM1 (thiosulfate sulfurtransferase)
